Organism: Mus musculus
Source: RegNetwork

Targets (1):
- Zfp641 (zinc finger protein 641)

Regulator: Zfp524 (zinc finger protein 524)
